Curated Gene Ontology annotations of one organism
Evidence codes: IDA direct assay

dimethyl sulfide monooxygenase activity (molecular function, GO:0018633)
- dmoA (Dimethyl-sulfide monooxygenase): enables, IDA PMID:21216999

Organism: Hyphomicrobium sulfonivorans
